Osteogenesis imperfecta type III (disorder)
Homo sapiens, DisGeNET, curated associations

UMLS: C0268362
Class: Disease or Syndrome

Associated genes (11):
- COL1A1 (collagen type I alpha 1 chain): score 0.99; CTD, GENOMICS_ENGLAND, ORPHANET, UNIPROT; 17 papers
- COL1A2 (collagen type I alpha 2 chain): score 0.95; CTD, GENOMICS_ENGLAND, ORPHANET, UNIPROT; 16 papers
- SERPINH1 (serpin family H member 1): score 0.50; GENOMICS_ENGLAND, ORPHANET; 2 papers
- WNT1 (Wnt family member 1): score 0.32; ORPHANET; 2 papers
- FKBP10 (FKBP prolyl isomerase 10): score 0.32; ORPHANET; 2 papers
- BMP1 (bone morphogenetic protein 1): score 0.30; ORPHANET; 1 papers
- SERPINF1 (serpin family F member 1): score 0.30; ORPHANET; 2 papers
- PPIB (peptidylprolyl isomerase B): score 0.30; ORPHANET; 1 papers
- CRTAP (cartilage associated protein): score 0.30; ORPHANET; 1 papers
- P3H1 (prolyl 3-hydroxylase 1): score 0.30; ORPHANET; 1 papers
- CREB3L1 (cAMP responsive element binding protein 3 like 1): score 0.30; ORPHANET; 1 papers
